Transcription factor: ZNF534 (zinc finger protein 534)
Species: Homo sapiens
Database: ChEA3 tissue library, other lower GI
Content: genes co-expressed with the factor in samples of this tissue

Co-expressed genes (300):
BCAP31P1, DYTN, FSCN1P1, BTBD6P1, RP11-51L5.7, TM4SF19-DYNLT2B, CHCHD3P3, RP5-1047A19.6, HERC2P7, KRT8P48, RP11-409C19.2, RP3-437C15.1, RP11-571M6.15, MTND2P21, RNF5P1, LAMTOR3P2, BHLHA15, AC006116.27, ZPR1P1, TRBV4-1, EEF1B2P7, CH17-296N19.1, KRT18P51, RP11-350E12.5, WFDC6,
OTUD4P1, AC004980.10, RPL12P28, SHLD2P2, BTG4, CTD-2587H24.4, RPS4XP9, NKAIN2, TSGA13, CDSN, GGT4P, GRAMD4P7, ROPN1, DEFB4B, FMO9P, ZNF541, BUD13P1, AL135791.1, RP11-347C12.1, CH507-9B2.4, SINHCAFP1, PLAC8L1, RGPD3, DND1, DIRAS3,
SPDYE8, MTCO1P14, FAM24B, RP11-428G5.7, EEF1A1P26, EEF1DP4, SLC2A14, RPL31P15, NOXO1, CELF5, RP11-290L7.5, RNF223, GBP6, SLC9C2, AC068533.7, FTH1P1, RPSAP6, LRRC56, RP11-296P7.4, RP11-99A14.1, TIGD4, MARS2, ARHGEF33, RP11-824M15.3, SLC66A1LP,
KLHDC7B, RP11-496D1.2, RP11-157F20.1, PIK3IP1, ODAM, WTAPP1, MKRN9P, PLA2G2D, CHRNA10, UNC45B, CASS4, ATOH8, ZNF222, SPMIP8, MTND1P15, CDKN2D, RADX, CAMK2A, RP1-182O16.1, RP11-193H5.8, NACA4P, INMT-MINDY4, PKIB, SAMD10, SPX,
SYNPO2L, AC005822.1, HMGB1P35, EEF1A1P4, RPL17P50, RASL10A, SURF1, AIPL1, ASGR1, NRL, SLC49A3, ZNF695, DRD4, RPS23P6, CD160, TMEM52, S100P, EEF1A1P19, LPAR2, ZNF599, TBX19, CHST9, GOLGA6L10, DIPK1C, RP11-766F14.2,
FAM120A2P, DSCAML1, SHLD2P1, GAPDHP62, TTLL11, C15orf62, PGBD5, PTGER1, HMGB1P8, HRCT1, RP11-49K24.6, PCYT1B, SALL4, ALDH8A1, FAM76A, C19orf33, DEFB1, C22orf39, AC008686.1, TMEM108, BNIP3P37, HPR, SPACA7, POU6F1, SLC47A2,
OPRD1, PRR19, CATSPERD, RP11-32B5.1, FAM174C, FNBP1P1, FRG1KP, ABCB9, AK8, SPDYE10, TESC, NOS3, S100A1, NT5M, GRIN1, SECTM1, MAP6D1, TBC1D3JP, RP11-217O12.1, SEPTIN7P6, ALDH3A1, SNIP1, MIEF2, STK32C, BORCS7-ASMT,
CYSRT1, PBX4, DNAJC5B, TRIM61, SNTG1, TNNC2, ZNF787, CRIP1, USP9YP3, MYH7B, KRTAP9-6, MSH3, SH2D1B, MYOC, PLA2G2C, MON1A, CLDN8, CNGA4, CTD-2666L21.2, ELAC1, AL928654.7, DDX25, NOVA2, SRPK3, BATF3,
MYL10, ZNF90P1, CLCF1, LTB4R2, PDCL, PTPRT, PRR36, GNRHR2, CA6, ITPRIPL1, SPATS1, GSTA3, CH17-264B6.3, HMGN2P8, ADAM29, YBX1P6, WDR83, FLOT2, ZGLP1, CENPS, RGS6, SPDYE6, XXBAC-B562F10.11, MIP, RFX2,
CIMAP1B, GGTLC3, SYCP3, GLB1L3, MATK, STC1, PPP1R42, KRABD2, RP11-745O10.4, ZNF35, CTA-963H5.5, RNASEH1, RPL10P15, PLEKHM1, RP11-87C12.2, N4BP1, RRP8, MMAA, CFAP300, TMEM61, CPA4, AKAP3, RP11-419L20.2, ACAN, CFAP45,
FRMD8, SLC9A7P1, B3GAT2, SIDT1, PRDM14, KLHDC7A, ARMH1, CH507-9B2.1, CCHCR1, AC241377.1, RP11-624J6.2, SLC6A12, RPUSD1, ZNF226, ABHD12B, MTATP8P2, DNAH17, NLRX1, WARS2, BAGE2, CD164L2, SDAD1P1, PADI4, CCL15-CCL14, WDR55,
ZC2HC1C, CTD-2616J11.11, CTD-2026D20.3, ERICH2, XXBAC-BPG181M17.5, ZNF653, RP11-234B24.6, DZIP1L, LILRA2, STOML3, TDRD9, PEDS1, ANKRD20A2P, GLI4, TTPA, LRRC24, CDH18, CACFD1, TXK, CD274, CYP20A1, ORM1, CLIC3, NTRK1, GOLGA6L1
